# interleukin-15 receptor activity (GO:0042010)

Organism: Mus musculus
Source: miEAA, GO Annotations indirect mature

microRNAs (17):
- mmu-miR-466p-3p
- mmu-miR-297b-3p
- mmu-miR-674-5p
- mmu-miR-362-3p
- mmu-miR-466b-3p
- mmu-miR-467g
- mmu-miR-3473d
- mmu-miR-466e-3p
- mmu-miR-329-3p
- mmu-miR-466d-3p
- mmu-miR-466m-3p
- mmu-miR-466a-3p
- mmu-miR-466c-3p
- mmu-miR-466o-3p
- mmu-miR-466i-3p
- mmu-miR-1b-5p
- mmu-miR-5098
